NONHSAG000939
Homo sapiens, miEAA, NPInter mature

microRNAs (7):
- hsa-miR-296-3p
- hsa-miR-29a-5p
- hsa-miR-29b-2-5p
- hsa-miR-326
- hsa-miR-330-3p
- hsa-miR-338-3p
- hsa-miR-362-5p
